Disease: Silver-Russell syndrome
Species: Mus musculus
Database: Alliance of Genome Resources disease annotations
Description: A physical disorder that is characterized by severe intrauterine growth retardation, poor postnatal growth, craniofacial features such as a triangular shaped face and a broad forehead, body asymmetry, and a variety of minor malformations.
Identifier: DOID:14681
Synonyms: RSS; Silver Russell dwarfism; SRS
Parent terms: is a chromosomal disease; is a physical disorder; is a syndrome; is a Multiple Abnormalities; is a Dwarfism; is a Craniofacial Abnormalities
Evidence codes: IEA electronic annotation; TAS traceable author statement

Associated genes (4):
- Igf2 (insulin-like growth factor 2): implicated via orthology, IEA based on IGF2 (Hsa)
- H19 (H19, imprinted maternally expressed transcript): implicated via orthology, IEA based on H19 (Hsa)
- Hmga2 (high mobility group AT-hook 2): implicated, TAS (Hmga2<em1Hokl>) PMID:38516887; TAS (Hmga2<em2Hokl>) PMID:38516887 | implicated via orthology, IEA based on HMGA2 (Hsa)
- Plag1 (pleiomorphic adenoma gene 1): implicated via orthology, IEA based on PLAG1 (Hsa)

Shown not to apply (1):
- Grb10 (growth factor receptor bound protein 10): not implicated, TAS (Grb10<Gt(Betageo)1Ward>) PMID:12829789
